GO term: indole-3-glycerol-phosphate synthase activity
Species: Saccharomyces cerevisiae S288C
Database: Gene Ontology annotations
Description: Catalysis of the reaction: 1-(2-carboxyphenylamino)-1-deoxy-D-ribulose 5-phosphate = 1-(indol-3-yl)glycerol 3-phosphate + CO2 + H2O.
Identifier: GO:0004425
Parent terms: is a carboxy-lyase activity
Aspect: molecular function
Evidence codes: IEA electronic annotation; IGI genetic interaction; IMP mutant phenotype; RCA reviewed computational analysis

Genes annotated directly (1):
- TRP3 (bifunctional anthranilate synthase/indole-3-glycerol-phosphate synthase): enables, IMP PMID:3881257; IGI with TRP2 PMID:6323449; IEA; RCA (part of chorismate metabolic process; occurs in cytosol; has input hydron; has input 1-(2-carboxylatophenylamino)-1-deoxy-D-ribulose 5-phosphate(3-); has output water); 2 more
